# early phagosome membrane (GO:0036186)

Organism: Mus musculus
Source: miEAA, GO Annotations indirect mature

microRNAs (2):
- mmu-miR-17-5p
- mmu-miR-24-3p
